histone H3K23 acetyltransferase activity
Drosophila melanogaster, Gene Ontology annotations

Catalysis of the reaction: acetyl-CoA + histone H3 L-lysine (position 23) = CoA + histone H3 N6-acetyl-L-lysine (position 23).

Identifier: GO:0043994
Synonyms: histone acetylase activity (H3-K23 specific); histone acetyltransferase activity (H3-K23 specific); histone H3-K23 acetyltransferase activity; histone lysine N-acetyltransferase activity (H3-K23 specific)
Parent terms: is a histone H3 acetyltransferase activity
Aspect: molecular function
Evidence codes: IDA direct assay

Genes annotated directly (1):
- enok (enoki mushroom): enables, IDA PMID:27198229

Complexes and other annotated entities (1):
- Enok histone acetyltransferase complex: enables, IDA PMID:27198229
